Moraxella catarrhalis: curated Gene Ontology annotations
Source: UniProt-GOA
Evidence codes: EXP inferred from experiment; IGI genetic interaction; IMP mutant phenotype

cell surface (cellular component, GO:0009986)
- tbpB (Transferrin-binding protein B): located in, EXP PMID:28620585

galactosyltransferase activity (molecular function, GO:0008378)
- Lgt2 (Glycosyl transferase family 25 domain-containing protein): enables, IMP PMID:15838019

glucosyltransferase activity (molecular function, GO:0046527)
- lgt3 (Glycosyltransferase 2-like domain-containing protein): enables, IGI with UniProtKB:Q9L875 PMID:15838019
- lgt1 (Glycosyl transferase family 1 domain-containing protein): enables, IMP PMID:15838019
